Organism: Gallus gallus
Source: Gene Ontology annotations
Aspect: biological process
Evidence codes: IEA electronic annotation

Genes annotated directly (1):
- ZIC3 (Zic family member 3): involved in, IEA

Further genes annotated to more specific terms (1):
PTCH1

GO term: neural plate development
The process whose specific outcome is the progression of the neural plate over time, from its formation to the mature structure. The neural plate is a flat, thickened layer of ectodermal cells. The underlying dorsal mesoderm signals the ectodermal cells above it to elongate into columnar neural plate cells. The neural plate subsequently develops into the neural tube, which gives rise to the central nervous system.
Identifier: GO:0001840
Parent terms: is a epithelium development; part of chordate embryonic development
Child terms with annotated genes: neural plate axis specification (1)
